Organism: Homo sapiens
Source: DrugCentral

Targets (16):
- ABCB11 (ATP binding cassette subfamily B member 11): pIC50 5.19; transporter
- CA2 (carbonic anhydrase 2): pIC50 5.391; enzyme
- CISD1 (CDGSH iron sulfur domain 1): pKi 7.51; unclassified
- CISD2 (CDGSH iron sulfur domain 2): pIC50 5.64; unclassified
- FFAR1 (free fatty acid receptor 1): agonist; pEC50 5.6; gpcr
- KCNH2 (potassium voltage-gated channel subfamily H member 2): pIC50 4.53; ion channel
- MAOA (monoamine oxidase A): pKi 4.56; enzyme
- MAOB (monoamine oxidase B): pKi 5.38; enzyme
- PPARA (peroxisome proliferator activated receptor alpha): pEC50 7.41; nuclear hormone receptor
- PPARD (peroxisome proliferator activated receptor delta): pEC50 5.44; nuclear hormone receptor
- PPARG (peroxisome proliferator activated receptor gamma): agonist; mechanism of action; pEC50 7.04; nuclear hormone receptor
- RARG (retinoic acid receptor gamma): pKi 5; nuclear hormone receptor
- RXRA (retinoid X receptor alpha): pKd 4.82; nuclear hormone receptor
- SLC10A1 (solute carrier family 10 member 1): pIC50 5.29; transporter
- TBXAS1 (thromboxane A synthase 1): pIC50 5.449; enzyme
- TRPC5 (transient receptor potential cation channel subfamily C member 5): activator; pEC50 4.51; ion channel

Compound: rosiglitazone
